Organism: Sus scrofa
Source: Gene Ontology annotations
Aspect: biological process
Evidence codes: IBA biological aspect of ancestor; IEA electronic annotation

Genes annotated directly (3):
- IL12A (interleukin 12A): involved in, IEA
- IL12B (interleukin 12B): involved in, IEA
- IL23A (interleukin 23 subunit alpha): involved in, IEA

Genes annotated directly: involved in, IBA (12):
- A0A286ZLI7
- A0A287A642
- A0A287B6K9
- AZGP1 (alpha-2-glycoprotein 1, zinc-binding)
- CD1.1 (CD1 antigen)
- CD1B
- CD1D (CD1d molecule)
- CD1E (CD1e molecule)
- K7GLN3
- LOC100521998 (retinoic acid early transcript 1E-like)
- LOC106508817 (retinoic acid early transcript 1E-like)
- ULBP1 (UL16 binding protein 1)

Further genes annotated to more specific terms (1):
SLC22A13

GO term: positive regulation of T cell mediated cytotoxicity
Any process that activates or increases the frequency, rate or extent of T cell mediated cytotoxicity.
Identifier: GO:0001916
Synonyms: positive regulation of T cell mediated apoptosis; positive regulation of T cell mediated cell death; positive regulation of T cell mediated cell killing; positive regulation of T lymphocyte mediated cytotoxicity; positive regulation of T-cell mediated apoptosis; positive regulation of T-cell mediated cell death
Parent terms: is a positive regulation of leukocyte mediated cytotoxicity; is a regulation of T cell mediated cytotoxicity; is a positive regulation of T cell mediated immunity
Regulates: positively regulates T cell mediated cytotoxicity
Child terms with annotated genes: positive regulation of T cell mediated cytotoxicity directed against tumor cell target (1)
